# UCACAGU

Organism: Gallus gallus
Source: miEAA, miRBase Seed family mature

microRNAs (1):
- gga-miR-27b-3p
